platelet activating factor biosynthetic process
Bos taurus, Gene Ontology annotations

The chemical reactions and pathways resulting in the formation of platelet activating factor, 1-O-alkyl-2-acetyl-sn-glycerol 3-phosphocholine, where alkyl = hexadecyl or octadecyl. Platelet activating factor is an inflammatory mediator released from a variety of cells in response to various stimuli.

Identifier: GO:0006663
Synonyms: PAF biosynthesis; PAF biosynthetic process; platelet activating factor anabolism; platelet activating factor biosynthesis; platelet activating factor formation; platelet activating factor synthesis
Parent terms: is a ether lipid biosynthetic process; is a platelet activating factor metabolic process; is a glycerophospholipid biosynthetic process
Aspect: biological process
Evidence codes: IEA electronic annotation

Genes annotated directly (1):
- LPCAT2 (lysophosphatidylcholine acyltransferase 2): involved in, IEA
